# ZFP14 (ZFP14 zinc finger protein)

Organism: Homo sapiens
Source: ChEA3 tissue library, osteoblast
Content: genes co-expressed with the factor in samples of this tissue

Co-expressed genes (300):
ZNF347 ZNF546 PCMTD1 ZNF37A ZNF571 PTCHD4 ZNF529 DDR2 ZNF37BP CARF CLN5 AGO3 EFCAB6 SCAI TMEM106B TCAIM TBC1D32 SLC38A6 BAZ2B DNAI4 PTPN4 RB1CC1 CREBRF N4BP2L2 ZNF471
CLIP4 GTF2IRD2B JMY EFCAB7 ZNF91 RP11-1023L17.1 TMEM67 ZNF493 ZNF585A FNTA SLC24A2 ARIH1 KCNB1 CCDC66 ZNF606 FMO5 ETFBKMT ZNF280D ICE2 ZNF345 ZNF570 ZNF426 ZNF780A RP11-437B10.1 ZNF277
OCLN DTWD1 ZNF568 TBCK POLR2M FBXL20 ZNF844 IFT74 MDM4 FAM227A TRAPPC3L ABHD18 ARHGAP5 ZNF181 BMPR1A ZNF814 B4GALNT2 BCAS3 ANKRD10 BKGD ACSM3 KIAA1143 DCUN1D1 OXR1 UBE2Q2P2
SCRN3 SEPSECS ZBTB44 ZBTB37 ZNF585B FBXO25 ZNF638 CSPG4P12 IRAK1BP1 INMT CYP46A1 TOGARAM1 RAB33B ZNF233 SNX13 ITPRID1 SBF2 POFUT3 ZDHHC15 CAPS2 ZNF808 ZNF626 ZNF225 ATM ZNF717
CPLANE1 MBD5 SFT2D2 ZNF333 ZNF382 TTBK2 ATOSA DRC3 CCDC180 VPS13B ZNF527 AZI2 TANK SERAC1 CFAP69 STX7 PCNX2 MAN1C1 N4BP2L1 TBC1D12 APPBP2 ABO ZNF429 EPC1 SELENOP
EFHC1 ZNF226 CREBL2 CEP162 ZNF660 SHPRH CIBAR1 FBXL4 ZNF197 KANSL1L RSPH3 APOL4 CCDC162P PROM1 BCKDHB BEND6 CARINH AGGF1 SPATA6L TCTN1 YIPF4 ZNF846 KRABD5 ANKAR ZNF431
METTL8 PURA PHF3 LPAR6 FAM135A ICA1L PHC3 PARD3B LRRC27 SCART1 IFT80 ZNF674 GTF2IRD2 DST PTPRVP RIMS4 DLG2 ZNF765 EPS15 HIPK3 GAB1 FBXO32 TCP11L2 CEPT1 TTC34
RESF1 EXOSC6 ANGEL2 CCDC169 PCDHB11 ZBP1 ATF2 STK3 ZNF875 FCRL5 DBT KCTD18 TEX9 ZNF652 ZNF264 UBN2 ACAP2 ZFP82 ZNF19 MPV17L RP11-484L7.1 ZNF737 TRIM2 ZNF790 TUT4
ADGB LRCH3 ZNF780B ZNF549 LRIG2 BBS2 ZNF250 RPS4XP5 SCYL3 NLRC3 TRIM22 MBTD1 CLEC2D RBMS3 CROCCP3 HECA KATNAL2 SLC22A25 RRAGB ERVW-1 SMAD2 FGF14 LRRC37A3 NRDE2 SSBP2
ZNF566 ZNF667 ZNF33A TBL1XR1 SEC14L5 UBE2Q2P1 ZNF708 ASPA HACD4 ZNF611 ZNF106 GK5 INPP5B FAM227B TMPRSS4 ZNF268 CATSPER2 RNF130 WHAMMP3 RP11-226E21.4 TRPM7 ZNF396 CCDC83 BORCS7 ZMAT3
MPDZ CTD-2554C21.2 ST8SIA1 ZNF791 TP53INP1 STXBP4 AMN1 MKLN1 SERINC1 WTIP VPS8 BLTP1 CEP68 FBXO15 RASGEF1B CCDC30 EYS ACSM2B TIGD1 FAM13C DMGDH RCOR3 SPPL2A ALDH6A1 ADAM32
MAGI2 ATG14 VPS41 DYNC2LI1 CLLU1 ARMC10 SERPINA10 PTEN MPPED2 MIMS2 TRAM1 GOLGA2P5 RRM2B RP3-449O17.1 ARHGAP12 RP11-8L18.2 ZNF436 ABCA7 DUSP19 CATSPERE NUBPL ZBTB20 KLHL24 ZNF573 BHMT
